positive regulation of thyroid hormone generation
Mus musculus, Gene Ontology annotations

Any process that activates or increases the frequency, rate or extent of thyroid hormone generation.

Identifier: GO:2000611
Parent terms: is a positive regulation of hormone metabolic process; is a regulation of thyroid hormone generation
Regulates: positively regulates thyroid hormone generation
Aspect: biological process
Evidence codes: IEA electronic annotation; IMP mutant phenotype; ISO sequence orthology; ISS sequence or structural similarity

Genes annotated directly (5):
- Gata3 (GATA binding protein 3): involved in, ISS; IEA; ISO
- Ctns (cystinosis, nephropathic): involved in, ISO
- Slco1c1 (solute carrier organic anion transporter family, member 1c1): involved in, IEA; ISO
- Pax8 (paired box 8): involved in, IMP PMID:12586753; IEA; ISO
- Hpn (hepsin): involved in, IMP PMID:17620368
